Disease: Pain, Crushing
Species: Homo sapiens
Database: DisGeNET, curated associations
UMLS: C0458259
Class: Sign or Symptom

Associated genes (49):
- ADM (adrenomedullin): score 0.30; CTD; 1 papers
- AKT1 (AKT serine/threonine kinase 1): score 0.30; CTD; 1 papers
- ALB (albumin): score 0.30; CTD; 1 papers
- AQP1 (aquaporin 1 (Colton blood group)): score 0.30; CTD; 1 papers
- AVP (arginine vasopressin): score 0.30; CTD; 2 papers
- BDKRB1 (bradykinin receptor B1): score 0.30; CTD; 1 papers
- BDKRB2 (bradykinin receptor B2): score 0.30; CTD; 1 papers
- CACNA2D1 (calcium voltage-gated channel auxiliary subunit alpha2delta 1): score 0.30; CTD; 1 papers
- CNR1 (cannabinoid receptor 1): score 0.30; CTD; 1 papers
- COMT (catechol-O-methyltransferase): score 0.30; CTD; 1 papers
- CRH (corticotropin releasing hormone): score 0.30; CTD; 1 papers
- CSF2 (colony stimulating factor 2): score 0.30; CTD; 1 papers
- CSF3 (colony stimulating factor 3): score 0.30; CTD; 3 papers
- DRD2 (dopamine receptor D2): score 0.30; CTD; 1 papers
- EDN1 (endothelin 1): score 0.30; CTD; 2 papers
- GCH1 (GTP cyclohydrolase 1): score 0.30; CTD; 1 papers
- GRIN1 (glutamate ionotropic receptor NMDA type subunit 1): score 0.30; CTD; 1 papers
- HCRT (hypocretin neuropeptide precursor): score 0.30; CTD; 1 papers
- HGF (hepatocyte growth factor): score 0.30; CTD; 1 papers
- NRG1 (neuregulin 1): score 0.30; CTD; 1 papers
- HOXD1 (homeobox D1): score 0.30; CTD; 1 papers
- HRH1 (histamine receptor H1): score 0.30; CTD; 2 papers
- HTR1A (5-hydroxytryptamine receptor 1A): score 0.30; CTD; 1 papers
- HTR7 (5-hydroxytryptamine receptor 7): score 0.30; CTD; 1 papers
- IFNA2 (interferon alpha 2): score 0.30; CTD; 1 papers
- IL1RN (interleukin 1 receptor antagonist): score 0.30; CTD; 1 papers
- IL2 (interleukin 2): score 0.30; CTD; 1 papers
- KNG1 (kininogen 1): score 0.30; CTD; 7 papers
- NPPA (natriuretic peptide A): score 0.30; CTD; 1 papers
- NPPB (natriuretic peptide B): score 0.30; CTD; 1 papers
- NPR1 (natriuretic peptide receptor 1): score 0.30; CTD; 1 papers
- NTSR1 (neurotensin receptor 1): score 0.30; CTD; 1 papers
- OPRK1 (opioid receptor kappa 1): score 0.30; CTD; 1 papers
- OXT (oxytocin/neurophysin I prepropeptide): score 0.30; CTD; 2 papers
- PDYN (prodynorphin): score 0.30; CTD; 2 papers
- PENK (proenkephalin): score 0.30; CTD; 1 papers
- PNOC (prepronociceptin): score 0.30; CTD; 1 papers
- POMC (proopiomelanocortin): score 0.30; CTD; 3 papers
- SLC9A1 (solute carrier family 9 member A1): score 0.30; CTD; 1 papers
- TAC1 (tachykinin precursor 1): score 0.30; CTD; 3 papers
- TNF (tumor necrosis factor): score 0.30; CTD; 2 papers
- TRH (thyrotropin releasing hormone): score 0.30; CTD; 1 papers
- VIP (vasoactive intestinal peptide): score 0.30; CTD; 1 papers
- TRPV1 (transient receptor potential cation channel subfamily V member 1): score 0.30; CTD; 4 papers
- TRPA1 (transient receptor potential cation channel subfamily A member 1): score 0.30; CTD; 1 papers
- HTR3B (5-hydroxytryptamine receptor 3B): score 0.30; CTD; 1 papers
- PROKR1 (prokineticin receptor 1): score 0.30; CTD; 1 papers
- PLCB1 (phospholipase C beta 1): score 0.30; CTD; 1 papers
- DISC1 (DISC1 scaffold protein): score 0.30; CTD; 1 papers
